Organism: Homo sapiens
Source: Alliance of Genome Resources disease annotations
Evidence codes: IAGP association of genotype and phenotype; IEA electronic annotation

Associated genes (1):
- DNAH17 (dynein axonemal heavy chain 17): implicated via orthology, IEA based on Dnah17 (Mmu) | implicated, IAGP

Disease: spermatogenic failure 39
A spermatogenic failure characterized by multiple morphologic anomalies of the sperm flagellum, lack of the outer dynein arms in the flagella, and asthenozoospermia that has material basis in homozygous or compound heterozygous mutation in the DNAH17 gene on chromosome 17q25.3.
Identifier: DOID:0111926
Synonyms: DNAH17-RELATED CONDITION; SPGF39
Parent terms: is a autosomal recessive disease; is a spermatogenic failure
